Disease: spinocerebellar ataxia 43
Species: Homo sapiens
Database: GenCC gene-disease validity submissions
Identifier: MONDO:0014867

Genes (1):
- MME (membrane metalloendopeptidase): limited (autosomal dominant, Ambry Genetics); limited (autosomal dominant, Labcorp Genetics (formerly Invitae)) PMID:27583304; supportive (autosomal dominant, Orphanet) PMID:27583304; limited (autosomal dominant, PanelApp Australia) PMID:27583304
